Set: Abnormal Cranium Morphology MP:0000438
Species: Mus musculus
Database: Enrichr library MGI Mammalian Phenotype Level 4 2024
Set type: genes associated with a phenotype
Resource: http://www.informatics.jax.org/

Genes (172):
Agap1, Ambra1, Ank, Anxa1, Apaf1, Axin2, Bbx, Bmp5, Bmp7, Bmper, Bnip2, Brd4, Cbfb, Ccnd2, Cdc42, Cdk4, Cdk5rap2, Cdo1, Cep55, Cgrrf1, Chuk, Cnpy2, Col11a2, Col18a1, Col1a1,
Col2a1, Cpap, Csnk1g3, Ctnnb1, Ctnnbip1, Cyb561, Cyp27b1, Daam2, Ddr1, Ddr2, Dll3, Dlx2, Dlx5, Dnase1l2, Dnmt3b, Duoxa2, Dusp6, Ednra, Eml1, Enpp1, Eps8l3, Exoc3l2, Eya1, Fam120c, Fanca,
Fbln1, Fbn2, Fgfr2, Fgfr3, Foxg1, Foxh1, Foxi3, Gabpa, Gja1, Gkn1, Gli3, Gmds, Golph3, Grhl2, Hat1, Hbs1l, Hcfc1, Hhat, Hoxa2, Hras, Hsp90aa1, Hspg2, Htt, Hydin, Ide,
Ids, Ifitm5, Ift80, Irf6, Itgb1bp1, Jam3, Kat14, Kat6b, Kras, Lama2, Lbr, Tbx1, Lmna, Lmnb1, Lrig3, Lrp6, Ltbp1, Ltbp3, Lztr1, Pcm1, Memo1, Mfsd12, Mgrn1, Mmp14, Mmp2,
Msx1, Mthfd2, Myh10, Nabp2, Ndst1, Nek1, Nisch, Nkx3-2, Npr2, Nsun2, Nxn, Os9, Otub1, Otx1, Otx2, Pax9, Pfas, Pgap1, Phex, Phip, Pign, Prkg2, Prrx1, Prtg, Psip1,
Ptch1, Pthlh, Pth, Rgma, Rhobtb3, Rnf168, Ror2, Rpgrip1l, Rpl38, Runx2, Runx3, Satb2, Setd5, Shh, Sik3, Six3, Sla2, Slc25a1, Slc25a21, Slc38a10, Slc4a4, Smoc1, Sox11, Sp3, Spred1,
Sra1, Ssbp3, Stk36, Stra6, Sypl1, Tcof1, Tent5a, Tfap2a, Thpo, Thrb, Tmco1, Tmem107, Tmem132a, Trabd2b, Trip6, Ttc28, Twist1, Vax1, Wac, Wdr19, Wnt9a, Xrcc5
